Organism: Canis lupus familiaris
Source: Gene Ontology annotations
Aspect: cellular component
Evidence codes: IBA biological aspect of ancestor; IEA electronic annotation; ISS sequence or structural similarity

Genes annotated directly (3):
- APP (amyloid beta precursor protein): located in, IEA; ISS
- CHIC2 (cysteine rich hydrophobic domain 2): is active in, IBA | located in, IEA
- MAP6 (microtubule associated protein 6): is active in, IBA | located in, IEA

Genes annotated directly: located in, IEA (5):
- ADAM10 (ADAM metallopeptidase domain 10)
- LRRK2 (leucine rich repeat kinase 2)
- MAP6D1 (MAP6 domain containing 1)
- STK26 (serine/threonine kinase 26)
- AP1G2 (adaptor related protein complex 1 subunit gamma 2)

Further genes annotated to more specific terms (55):
AFTPH AP1M2 AP1S1 AP1S2 AP4B1 ARCN1 ATP7A CIDEB CLBA1 CLRN1 CLTA CLTB CLTC CLTCL1 COPA COPB1 COPB2 COPE COPG1 COPG2 COPZ1 COPZ2 CSPG5 DIPK2A FURIN
GOPC KDELR1 KDELR2 KDELR3 LMAN2 LOC100686869 LOC102156509 LOC119868747 PHLPP2 RAB12 RAB13 RASSF9 SCYL1 SLC18A3 SORT1 SPG21 SPPL2A SPPL2B SPPL2C SPPL3 STEAP2 SYNRG TGOLN2 TMED10 TMED3
TMED7 VMA12 VMA22 ZDHHC13 ZDHHC17

GO term: Golgi-associated vesicle
Any vesicle associated with the Golgi complex and involved in mediating transport within the Golgi or between the Golgi and other parts of the cell.
Identifier: GO:0005798
Parent terms: is a cytoplasmic vesicle
Child terms with annotated genes: COPI-coated vesicle (22); trans-Golgi network transport vesicle (27); Golgi-associated vesicle membrane (40)
